# PTTG1

Organism: Homo sapiens
Source: miEAA, NPInter mature

microRNAs (3):
hsa-miR-186-3p, hsa-miR-296-3p, hsa-miR-877-3p
